# Hearing abnormality

Organism: Homo sapiens
Source: DisGeNET, curated associations
Class: Finding

Associated genes (4):
- AP1B1 (adaptor related protein complex 1 subunit beta 1): score 0.30; GENOMICS_ENGLAND; 1 papers
- PIGB (phosphatidylinositol glycan anchor biosynthesis class B): score 0.30; GENOMICS_ENGLAND; 1 papers
- APC2 (APC regulator of Wnt signaling pathway 2): score 0.30; GENOMICS_ENGLAND; 1 papers
- WDR37 (WD repeat domain 37): score 0.30; GENOMICS_ENGLAND; 1 papers

UMLS: C4025860
